Callipepla gambelii: curated Gene Ontology annotations
Source: UniProt-GOA
Evidence codes: ISS sequence or structural similarity

mitochondrial inner membrane (cellular component, GO:0005743)
- MT-CYB (Cytochrome b): located in, ISS
